# SMIM2-AS1

Organism: Homo sapiens
Source: Enrichr library lncHUB lncRNA Co-Expression
Set type: genes whose expression correlates most with the named gene across public RNA-seq samples
Resource: https://amp.pharm.mssm.edu/lnchub/

Genes (100):
ACAA2, ACAD11, ACMSD, ACSM2A, ACSM2B, AGBL3, AGXT2, AK4, ALPK2, ASPA, BBOX1, BHMT2, BICC1, BIVM, BKGD, BLOC1S5, CCDC198, CDH6, CLCN5, CLEC18A, CLEC18B, CLEC18C, CLRN3, CLTRN, CMBL,
CNDP2, CRYL1, CRYZ, CUBN, CYREN, DAB2, DMGDH, EHHADH, ENPEP, FAHD1, FAM149A, FBXO17, FMO1, GAL3ST1, GALNT14, GGT1, GIPC2, GLYAT, HNF1A, HNF1B, HOGA1, ITM2B, KANSL1L, KHK, LRP2,
LRRC19, LYG1, MYOM3, NAT8, NHERF4, NPHP3-ACAD11, PBLD, PDZK1, PDZK1IP1, PKHD1, PLIN2, PREPL, RBP5, SEC14L6, SHMT1, SLC13A1, SLC16A12, SLC16A4, SLC17A1, SLC17A3, SLC22A11, SLC22A2, SLC22A24, SLC22A5, SLC23A3,
SLC28A1, SLC37A4, SLC3A1, SLC47A1, SLC5A10, SLC5A12, SLC6A13, SLCO4C1, SMIM2, SMPDL3A, SNX29, TCN2, TINAG, TLR3, TMEM139, TMEM140, TMEM176A, TMEM176B, TMEM37, TNIP1, TRABD2B, UGT2A3, UGT2B7, USH1C, VCAM1
